Organism: Xenopus tropicalis
Source: Gene Ontology annotations
Aspect: molecular function
Evidence codes: IEA electronic annotation

Genes annotated directly (2):
- plpp4 (phospholipid phosphatase 4): enables, IEA
- plpp1 (phospholipid phosphatase 1): enables, IEA

GO term: diacylglycerol diphosphate phosphatase activity
Catalysis of the reaction: a 1,2-diacyl-sn-glycerol 3-diphosphate + H2O = a 1,2-diacyl-sn-glycerol 3-phosphate + phosphate.
Identifier: GO:0000810
Synonyms: DGPP phosphatase activity; DGPP phosphohydrolase activity; diacylglycerol pyrophosphate phosphatase activity
Parent terms: is a pyrophosphatase activity
